Organism: Homo sapiens
Source: Gene Ontology annotations
Aspect: biological process
Evidence codes: IEA electronic annotation; IEP expression pattern; IMP mutant phenotype; ISS sequence or structural similarity; TAS traceable author statement

Genes annotated directly (12):
- CXCL8 (C-X-C motif chemokine ligand 8): involved in, IEP PMID:20875417
- GLI2 (GLI family zinc finger 2): involved in, ISS
- GLI3 (GLI family zinc finger 3): involved in, TAS PMID:11001584
- PCSK5 (proprotein convertase subtilisin/kexin type 5): involved in, IMP PMID:18519639; ISS PMID:8940009
- PKDCC (protein kinase domain containing, cytoplasmic): involved in, ISS; IEA
- RARB (retinoic acid receptor beta): involved in, IMP PMID:19443732
- RARRES2 (retinoic acid receptor responder 2): involved in, IMP PMID:19443732
- SALL1 (spalt like transcription factor 1): involved in, IMP PMID:18280297
- SCT (secretin): involved in, IEA
- STRA6 (signaling receptor and transporter of retinol STRA6): involved in, IMP PMID:17273977
- TGFB2 (transforming growth factor beta 2): involved in, IEP PMID:20875417
- TNF (tumor necrosis factor): involved in, IEP PMID:20875417

Further genes annotated to more specific terms (9):
NIPBL, RBPMS2, TCF21, ID2, FGFR2, SIX2, SOX11, FOXF1, PDGFRA

GO term: embryonic digestive tract development
The process whose specific outcome is the progression of the gut over time, from its formation to the mature structure during embryonic development. The gut is the region of the digestive tract extending from the beginning of the intestines to the anus.
Identifier: GO:0048566
Parent terms: is a digestive tract development; is a embryonic organ development
Child terms with annotated genes: embryonic digestive tract morphogenesis (9); embryonic ectodermal digestive tract development (1)
